Organism: Mus musculus
Source: Mouse Genome Informatics, Mammalian Phenotype annotations of single-gene genotypes
Further genes annotated only to more specific terms: 383

Genes whose perturbation gives this phenotype (66):
- 4930590J08Rik (RIKEN cDNA 4930590J08 gene): 4930590J08Rik<em1Qsh>/4930590J08Rik<em1Qsh> PMID:36331537
- Akap4 (A kinase anchor protein 4): Akap4<tm1Eddy>/Y PMID:12167408
- Aqp7 (aquaporin 7): Aqp7<tm1Nlsn>/Aqp7<tm1Nlsn> PMID:18829704
- Atp1a4 (ATPase, Na+/K+ transporting, alpha 4 polypeptide): Atp1a4<tm1Itl>/Atp1a4<tm1Itl> PMID:21187400
- Atp2b4 (ATPase, Ca++ transporting, plasma membrane 4): Atp2b4<tm1Ksch>/Atp2b4<tm1Ksch> PMID:15078889
- B4galt1 (UDP-Gal:betaGlcNAc beta 1,4- galactosyltransferase, polypeptide 1): B4galt1<tm1Shur>/B4galt1<tm1Shur> PMID:9374408
- Baz1a (bromodomain adjacent to zinc finger domain 1A): Baz1a<tm1.1Sky>/Baz1a<tm1.1Sky> PMID:24244200
- Best1 (bestrophin 1): Best1<tm1Web>/Best1<tm1Web> PMID:25941382
- Catsper1 (cation channel, sperm associated 1): Catsper1<tm1Clph>/Catsper1<tm1Clph> PMID:11595941; Catsper1<tm1Clph>/Catsper1<tm1Clph> PMID:17227845
- Catsper2 (cation channel, sperm associated 2): Catsper2<tm1Gar>/Catsper2<tm1Gar> PMID:17227845
- Catsper3 (cation channel, sperm associated 3): Catsper3<tm1Clph>/Catsper3<tm1Clph> PMID:17227845
- Catsper4 (cation channel, sperm associated 4): Catsper4<tm1Clph>/Catsper4<tm1Clph> PMID:17227845
- Catsperq (catsper channel auxiliary subunit theta): Tmem249<em1Osb>/Tmem249<em1Osb> PMID:36993167
- Crisp1 (cysteine-rich secretory protein 1): Crisp1<tm1Pasc>/Crisp1<tm1Pasc> PMID:18571638
- Csl (citrate synthase like): Csl<tm1(KOMP)Vlcg>/Csl<tm1(KOMP)Vlcg> PMID:31857692
- Ct55 (cancer/testis antigen 55): Ct55<em2Xdzg>/Y PMID:36481789
- Dnah1 (dynein, axonemal, heavy chain 1): Dnah1<ferf1>/Dnah1<ferf1> PMID:30734403
- Dpy19l2 (dpy-19 like 2): Dpy19l2<tm1Lex>/Dpy19l2<tm1Lex> PMID:22764053
- Efcab9 (EF-hand calcium binding domain 9): Efcab9<em1Chng>/Efcab9<em1Chng> PMID:31056283
- Enkur (enkurin, TRPC channel interacting protein): Enkur<tm1Hmf>/Enkur<tm1Hmf> PMID:29733335
- Foxi1 (forkhead box I1): Foxi1<tm1Sven>/Foxi1<tm1Sven> PMID:16932748
- Frey1 (Frey regulator of sperm-oocyte fusion 1): Frey1<em1Osb>/Frey1<em1Osb> PMID:36787362
- Fshr (follicle stimulating hormone receptor): Fshr<tm1Saco>/Fshr<tm1Saco> PMID:10775161; Fshr<tm1Saco>/Fshr<+> PMID:10775161
- Gpx4 (glutathione peroxidase 4): Gpx4<tm4Marc>/Gpx4<+> PMID:25922076
- H1f7 (H1.7 linker histone): H1f7<tm1Yoni>/H1f7<tm1Yoni> PMID:16055721
- Iqch (IQ motif containing H): Iqch<em2Alfon>/Iqch<em2Alfon> PMID:36975404
- Iqcn (IQ motif containing N): Iqcn<em1Cya>/Iqcn<em1Cya> PMID:36321563
- Kcnu1 (potassium channel, subfamily U, member 1): Kcnu1<tm1.1Clin>/Kcnu1<tm1.1Clin> PMID:21427226; Kcnu1<tm1.2Clin>/Kcnu1<tm1.2Clin> PMID:21427226; Kcnu1<tm1.2Clin>/Kcnu1<+> PMID:21427226; 2 more
- Lancl1 (LanC (bacterial lantibiotic synthetase component C)-like 1): Lancl1<tm1.1Pfw>/Lancl1<tm1.1Pfw> PMID:35469022
- Ldhc (lactate dehydrogenase C): Ldhc<tm1Erg>/Ldhc<tm1Erg> PMID:18367675
- Lhcgr (luteinizing hormone/choriogonadotropin receptor): Lhcgr<tm1Hht>/Lhcgr<tm1Hht> PMID:15514086
- Lrp8 (low density lipoprotein receptor-related protein 8, apolipoprotein e receptor): Lrp8<tm1Her>/Lrp8<tm1Her> PMID:12695510
- Lrrc52 (leucine rich repeat containing 52): Lrrc52<tm1.1(KOMP)Vlcg>/Lrrc52<tm1.1(KOMP)Vlcg> PMID:25675513
- Lypd4 (Ly6/Plaur domain containing 4): Lypd4<em1Eyx>/Lypd4<em1Eyx> PMID:32040177
- Ndufa13 (NADH:ubiquinone oxidoreductase subunit A13): Ndufa13<em1Nju>/Ndufa13<+> PMID:35312628
- Nectin2 (nectin cell adhesion molecule 2): Nectin2<tm1Smu>/Nectin2<tm1Smu> PMID:12801998
- Npc1 (NPC intracellular cholesterol transporter 1): Npc1<m1N>/Npc1<m1N> PMID:16850391
- Or4m1 (olfactory receptor family 4 subfamily M member 1): Or4m1<em1Tshu>/Or4m1<em1Tshu> PMID:31798959
- Pcsk4 (proprotein convertase subtilisin/kexin type 4): Pcsk4<tm1Mbi>/Pcsk4<tm1Mbi> PMID:22357636
- Pdilt (protein disulfide isomerase-like, testis expressed): Pdilt<tm1Osb>/Pdilt<tm1Osb> PMID:22357757
- Pla2g3 (phospholipase A2, group III): Pla2g3<tm1Murm>/Pla2g3<tm1Murm> PMID:20424323
- Plcd4 (phospholipase C, delta 4): Plcd4<tm1Kfu>/Plcd4<tm1Kfu> PMID:12695499
- Pltp (phospholipid transfer protein): Pltp<tm1Jia>/Pltp<tm1Jia> PMID:16467369
- Ppp1cc (protein phosphatase 1 catalytic subunit gamma): Ppp1cc<tm1Var>/Ppp1cc<tm1Var> PMID:12606345
- Prm2 (protamine 2): Prm2<em1Hsc>/Prm2<em1Hsc> PMID:27833122; Prm2<em2Hsc>/Prm2<em2Hsc> PMID:27833122
- Prss21 (serine protease 21): Prss21<tm1Anta>/Prss21<tm1Anta> PMID:19571264
- Prss55 (serine protease 55): Prss55<em1Huizh>/Prss55<em1Huizh> PMID:33417308
- Psma8 (proteasome subunit alpha 8): Psma8<em1Yuc>/Psma8<em1Yuc> PMID:31358751
- Rpl39l (ribosomal protein L39-like): Rpl39l<em1Hqi>/Rpl39l<em1Hqi> PMID:34825148
- Semg1 (semenogelin 1): Semg1<tm1Kemi>/Semg1<tm1Kemi> PMID:24591616; Semg1<tm2Kemi>/Semg1<tm2Kemi> PMID:24591616
- Septin12 (septin 12): Septin12<em1Lych>/Septin12<em1Lych> PMID:35547809
- Septin4 (septin 4): Septin4<tm1Ksh>/Septin4<tm1Ksh> PMID:15737930
- Slc26a8 (solute carrier family 26, member 8): Slc26a8<tm1Ggac>/Slc26a8<tm1Ggac> PMID:17517695
- Slc2a8 (solute carrier family 2, (facilitated glucose transporter), member 8): Slc2a8<tm1.1Asch>/Slc2a8<tm1.1Asch> PMID:18428038
- Spam1 (sperm adhesion molecule 1): Spam1<tm1Tba>/Spam1<tm1Tba> PMID:19605784
- Spesp1 (sperm equatorial segment protein 1): Spesp1<tm1Osb>/Spesp1<tm1Osb> PMID:20375058; Spesp1<tm1Osb>/Spesp1<+> PMID:20375058
- Taldo1 (transaldolase 1): Taldo1<tm1Perl>/Taldo1<tm1Perl> PMID:17003133; Taldo1<tm1Perl>/Taldo1<+> PMID:17003133
- Tas1r1 (taste receptor, type 1, member 1): Tas1r1<tm1Uboe>/Tas1r1<tm1Uboe> PMID:22427794
- Tbc1d21 (TBC1 domain family, member 21): Tbc1d21<tm1.1Yhln>/Tbc1d21<tm1.1Yhln> PMID:32976492
- Tdrd12 (tudor domain containing 12): Tdrd12<repro23>/Tdrd12<repro23> PMID:24067652; Tdrd12<tm1Yam>/Tdrd12<tm1Yam> PMID:24067652
- Tekt4 (tektin 4): Tekt4<tm1Zuk>/Tekt4<tm1Zuk> PMID:17244819
- Tex44 (testis expressed 44): Tex44<em1Sbbx>/Tex44<em1Sbbx> PMID:38750428
- Tmem225 (transmembrane protein 225): Tmem225<em1Jliu>/Tmem225<em1Jliu> PMID:38246484
- Tmprss12 (transmembrane (C-terminal) protease, serine 12): Tmprss12<em1Huizh>/Tmprss12<em1Huizh> PMID:35547804
- Tpte (transmembrane phosphatase with tensin homology): Tpte<tm1Osb>/Tpte<tm1Osb> PMID:31776261
- Ttll9 (tubulin tyrosine ligase-like family, member 9): Ttll9<tm1Seto>/Ttll9<tm1Seto> PMID:27257088

Phenotype: abnormal sperm physiology
anomaly in the normal function of spermatozoa
Identifier: MP:0004543
Parent terms: is a abnormal male reproductive system physiology
Child terms with annotated genes: abnormal sperm motility (404); abnormal acrosome reaction (45); abnormal sperm migration in female genital tract (26)
